axonal fasciculation
Homo sapiens, Harmonizome dataset GO Biological Process Annotations 2023

The collection of axons into a bundle of rods, known as a fascicle. (Gene Ontology, GO_0007413)

Link: http://amigo.geneontology.org/amigo/term/GO_0007413
Set type: biological process
Association: gene-biological process associations from curated gene annotations
Measurement: association by literature curation

Genes (13):
- EPHB3 (EPH receptor B3)
- NRCAM (neuronal cell adhesion molecule)
- SEMA5A (semaphorin 5A)
- AMIGO1 (adhesion molecule with Ig like domain 1)
- EPHB2 (EPH receptor B2)
- EPHA4 (EPH receptor A4)
- ARHGAP35 (Rho GTPase activating protein 35)
- RTN4 (reticulon 4)
- CNTN4 (contactin 4)
- CDK5R1 (cyclin dependent kinase 5 regulatory subunit 1)
- CRTAC1 (cartilage acidic protein 1)
- MEGF8 (multiple EGF like domains 8)
- EPHA3 (EPH receptor A3)
